Organism: Homo sapiens
Source: Enrichr library MAGMA Drugs and Diseases
Set type: genes mapped to variants associated with a trait
Resource: https://github.com/nybell/drugsets/tree/main/DATA/GENESETS

Genes (9):
- CHRM1 (cholinergic receptor muscarinic 1)
- CHRM2 (cholinergic receptor muscarinic 2)
- CHRM3 (cholinergic receptor muscarinic 3)
- CHRM4 (cholinergic receptor muscarinic 4)
- CHRM5 (cholinergic receptor muscarinic 5)
- CYP1A2 (cytochrome P450 family 1 subfamily A member 2)
- CYP2C9 (cytochrome P450 family 2 subfamily C member 9)
- CYP2D6 (cytochrome P450 family 2 subfamily D member 6 (gene/pseudogene))
- CYP3A4 (cytochrome P450 family 3 subfamily A member 4)

Gene list: Ipratropium
